# MAMDC2

Organism: Homo sapiens
Source: miEAA, NPInter mature

microRNAs (12):
- hsa-miR-130a-3p
- hsa-miR-143-3p
- hsa-miR-181a-3p
- hsa-miR-181b-5p
- hsa-miR-181c-3p
- hsa-miR-181d-5p
- hsa-miR-224-3p
- hsa-miR-23a-3p
- hsa-miR-23b-3p
- hsa-miR-330-3p
- hsa-miR-4262
- hsa-miR-449b-3p
